# polymicrogyria

Organism: Homo sapiens
Source: Harmonizome dataset HPO Gene-Disease Associations
Set type: phenotype
Association: gene-phenotype associations by mapping disease genes to disease phenotypes
Measurement: association by data aggregation

A congenital abnormality of the cerebral hemisphere characterized by an excessive number of small gyri (convolutions) on the surface of the brain. (Human Phenotype Ontology, HP_0002126)

Genes (46):
ADGRG1, AKT3, ARHGAP31, ATP6V0A2, B3GALNT2, BMPER, CCND2, COL18A1, CPT2, CRPPA, DOCK6, ERCC1, FH, FKTN, GPSM2, HSD17B4, IBA57, KIF5C, KIFBP, MECP2, NSDHL, OCLN, PEX1, PEX13, PIK3CA,
PIK3R2, POMGNT1, POMT1, POMT2, RAB18, RAB3GAP2, RECQL4, RTTN, SF3B4, SNAP29, SRD5A3, SRPX2, TBC1D20, TUBA1A, TUBA8, TUBB, TUBB2B, TUBB3, TUFM, VTI1A, WDR62

Link: http://compbio.charite.de/hpoweb/showterm?id=HP:0002126
